# ZNF268

Organism: Homo sapiens
Source: miEAA, NPInter precursor

microRNAs (3):
- hsa-mir-320a
- hsa-mir-148a
- hsa-mir-148b
